Organism: Homo sapiens
Source: DSigDB
Evidence: PubChem bioassay activity

Targets (7):
- AHR (aryl hydrocarbon receptor): Potency 1.9331 uM; AhR Potency (uM) 6.99184 uM
- CYP19A1 (cytochrome P450 family 19 subfamily A member 1): Potency 54.4827 uM
- EHMT2 (euchromatic histone lysine methyltransferase 2): Potency 12.5893 uM
- ESR1 (estrogen receptor 1): Potency 4.3647 uM
- NFE2L2 (NFE2 like bZIP transcription factor 2): Ratio Potency (uM) 18.7806 uM; Potency 66.8242 uM
- PPARG (peroxisome proliferator activated receptor gamma): Potency 12.2998 uM
- TDP1 (tyrosyl-DNA phosphodiesterase 1): Potency 17.2289 uM; Potency 38.5708 uM

Compound: Indole-3-carbinol
